Organism: Mus musculus
Source: Enrichr library Allen Brain Atlas
Set type: genes expressed above or below the brain average in a brain structure
Resource: http://www.brain-map.org/

Up-regulated or higher (301):
Uimc1, Utp14a, Cldn9, Btn1a1, Kcna7, Wdr18, Shmt1, Zfp92, Rgs3, Htr4, PIH1D3, Slc26a2, Vamp4, Arsa, Gmip, Foxb1, Bend7, Nr4a2, Hspa1l, Ptx3, Castor1, Vma22, Rpl3l, Pax9, Zbtb10,
Pcdhb14, C1ORF74, Ptrh2, Ly96, Letm2, Hsd3b1, Dcn, Asf1b, Prdm10, Pde6d, Sstr1, Pxmp2, Pak2, Dmwd, Adcy3, Itga2b, Cetn3, Zbtb7b, Stx11, Rpusd4, Xkr8, Fsd1l, Tgfb3, C1ORF115, Sec16a,
Fsd2, Slc26a8, Xpo7, Patz1, Barx2, Luzp2, Bmal2, Mdfic, Astl, Trps1, Kpnb1, C8ORF34, Ptpn23, Rspo2, Siglece, Trim24, Prlhr, Mapk7, Vsig8, Zbtb40, Gpr61, Il16, Atg10, Ppox, Kif15,
Fuca2, Rab43, Wwtr1, Prss22, Ypel1, Mpl, Irgc, Arl11, Ctf1, C12ORF42, Ffar2, Slc9a4, Cnga2, Lima1, Dtymk, Tmc6, Pde11a, Hnrnpul2, Slc27a3, Cox16, Ftsj3, Il4ra, Dars2, Cnga4, Lhfpl1,
Agtr1a, Kcnn4, Dhdh, Slc44a3, Tmem39b, Efna1, C4ORF19, Ptpn6, Sox6, Adcy6, Crygc, Six1, Ltf, C1ORF116, ZNF226, Aasdh, Metrnl, Pde4b, Crtap, Hmbs, Zbtb34, Lrtm1, Zfp277, Bdh2, Tmem54,
Fgd2, Dnase2b, Kctd14, ZNF449, Junb, Lmx1b, Dnajb12, Calhm4, Lhx2, Adcy8, Tmem247, Mdc1, Gopc, Trpc5, Tmem245, Acvr2a, Trim25, C16ORF96, Senp8, Eps8l3, Mtfp1, Topors, Gpr45, Tnni3, Rxrb,
Hax1, Cyba, Pias4, Pou2af3, Llgl2, Eml6, Hnf4a, Dsc3, H13, Cimap1d, Apex1, Erf, B3galt4, Epha3, Gimap4, Ccdc39, Gnpnat1, Terf1, Etfdh, Ntsr1, Fcmr, Cbx3, Sh3bp1, Ets1, Tmem38a,
Pals1, Ezh2, Lat2, Bcdin3d, Sox18, Mep1b, Mob1a, Sp7, Spdef, Ppm1d, Chrd, Dok2, Tbx3, Tek, Msc, Podnl1, Osgin2, Apom, Mucl3, ZNF648, Rhbdf1, Mmp3, Cep152, Cetn2, Adamts12,
Ccdc146, Ptpn14, Tbc1d19, Tram2, Fam124a, Grpr, Cln6, Hsh2d, Fam178b, Cd44, Mstn, Slamf1, Dap, Slc2a4, Gpr62, Hsd3b7, Mdk, C4ORF26, Zc3h12a, Samd4b, Nr2f6, Stn1, Zfp82, Hand1, Cep72,
Prkcz, Neil1, Maco1, Slc34a2, Rasef, CALML5, Fem1a, Taf7l, Slc52a2, Mc2r, Mapk14, Ccdc148, Bop1, Ing2, Mcrip2, Kif27, Slc12a7, Sema3c, Rrp12, Nudt21, Chek1, Tbc1d10b, Ckap2, Clrn3, Mep1a,
Lrrc18, A1cf, Dct, Slc25a32, Krt82, Pold4, Tmem177, Spag11b, Wdsub1, Ptges3l, Abca8b, Ocrl, Kansl1l, Thra, Sgk2, Cenpb, Fgl1, Slc38a7, Gstm2, Zfp346, Fam149b, Plbd1, Hic1, Pigw, Gcc2,
Twist2, Lim2, E2f2, Slc17a4, Gstk1, Akirin1, C4ORF33, Galm, TCTE3, Pik3ap1, Aipl1, Btla, Cavin2, Ntf3, Hacd1, Sec22a, Maf1, Ssh1, Usp10, Aadac, Il2rg, Trim56, Hc, Pard3b, Dr1,
Cdca2

Down-regulated or lower (300):
Slc39a13, Pip4p2, Smg7, Arhgef10l, Ccl11, Plp1, Banf1, Gga2, Naxd, Scrt2, Acvr2b, Osbpl9, Myo15a, Atp5pb, Hadhb, Eprs1, Actr1a, Srp72, Tmod1, Mapre3, Mid2, Flt1, Daam1, C3ORF20, Immt,
Smarcal1, Ddx19b, Klf15, Ttpa, Klk6, Mns1, Fbxw8, Auh, Eif3e, Macroh2a2, Copa, Slc17a6, Bbc3, Ttyh2, Fryl, Itm2a, Anapc5, Sv2a, Ckb, Or6f1, Spag7, Cyth4, Mrps15, Cpsf1, Ube2e2,
Mcam, Rpl14, Acyp2, Vat1, Ptgfr, Rnf103, Psat1, Asb9, Trnt1, Xkr9, Cox4i1, Prom1, Pnma3, Ubp1, Csf1, Ppp4r1, Htt, Lpin1, Rspo1, Mon1b, Tbx2, Thap4, Atp1b1, CLCA4, Kctd10,
Klhl1, Ccndbp1, Extl2, Pld5, Nova1, Alms1, Trpm7, Ergic2, Slc44a1, Agbl1, Rpl6, Sf3b2, Mark4, Krtdap, Tecr, Pink1, Nr1h2, Pstpip2, Pcdhb2, Habp4, Mbp, Rps14, Ttc27, Snx14, Plcb4,
Hdac8, Aspa, Nefl, Scg2, Lrrc3c, Map2k6, Nenf, Glp1r, Rarres2, Fchsd1, Ankrd24, Dnmt1, Nob1, Enpp5, Arhgef1, Lipa, Podxl2, C11ORF65, Kars1, Psen1, Bpnt2, Enpep, Zfp579, Eef2kmt, Klc1,
Golgb1, Gab1, Dynlt2b, Slc43a3, Slc5a8, Zfhx4, Smad1, Dhrs13, Ndufa1, C14ORF166, Plekhg3, Mobp, Ezr, Zmym5, Tns1, Itpk1, Tmbim1, Pfdn5, Urod, Bcan, Rab31, Cdh24, Dpp6, Abhd4, ZNF23,
Opalin, Wdfy4, Rcan2, Nsdhl, Hspa5, Abcd3, Uck2, Slc15a4, Lin7c, Cryab, Rpl5, Ormdl1, Lgi3, Klf7, Ddx52, Clic4, Mbnl1, H2bc4, Lrrtm2, Scrn2, Rbm5, Fxyd4, Shank2, Map2k7, Trip4,
Teddm1a, Gprc6a, Gnb3, Sufu, Awat2, Pcdh11x, Pdhb, Col11a2, Nrip2, Slc10a6, Uhmk1, Slc27a4, FAM127A, Ddx28, Asb1, Dnajc6, Arhgap21, Tor1aip2, Vwf, Tspan2, Etnk1, Dennd4b, Phactr3, Dync1h1, Klhl29,
Imp3, Plin4, Tle5, Arl2bp, Mast1, Pon3, Phactr4, Lims2, Sirt2, Senp5, Gsx1, Angpt4, Pold1, Col15a1, Pkn2, Col12a1, Ube2z, Egr4, Pitx1, Rbm27, Clcf1, Lonp2, Anxa5, Septin4, Jak3,
Tprg1l, C9ORF152, Phb2, Acbd3, Hspe1, Lpar1, Ppp1r9a, Msi1, Abca2, Immp2l, Spag4, Lingo4, Plod1, Ckap5, Cd82, Idh1, Flvcr2, Chat, Mocs2, Vcl, Cldn11, Rpl8, Nog, Arl3, Plp2,
H3c8, Mog, Csrp1, Dynlt3, Slc4a9, Tnfaip6, Fbxo3, Tm7sf3, Shd, Klf2, Kcnj10, Cycs, Tdrd1, Taldo1, Cdc37l1, Pnn, Lsamp, Dclre1b, Pdss1, Cab39, Rpl4, Ndufc1, Pknox1, Fam110c, Tagln3,
Clec14a, Usp54, Zfp689, Recql5, Sfi1, Plcl1, Plaat1, Atp1b3, Or6s1, Aplp2, Dnmt3a, Otop3, Gal3st1, Arrdc5, Pgk1, Actr10, Pcyt2, Rnd2, Nt5c3, Ddr1, Esd, Rad50, Tsr2, C14ORF119, Kif13a

Set: Entorhinal area, lateral part, layer 2a
